GSDMD (Homo sapiens): relations recorded in MSigDB transcription factor motif sets

GSDMD has its expression controlled by IRF1 [PMID 31113851]; IRF2 [PMID 31113851]; IRF8; STAT1; STAT2.